Gene list: Carbon Disulfide
Species: Homo sapiens
Database: Harmonizome dataset CTD Gene-Chemical Interactions
Description: An organosulfur compound that has formula CS2. (Chemical Entities of Biological Interest Ontology, CHEBI_23012)
Link: http://ctdbase.org/detail.go?type=chem&acc=D002246
Set type: chemical
Association: gene-chemical associations by manual literature curation
Measurement: association by literature curation

Genes (18):
ACTB, CAPN1, CASP3, UVRAG, ITGB3, NEFM, NEFH, BCL2, ULK1, CTSB, CAT, LAMP1, BAX, CAPN2, NEFL, GSTM1, LPA, GSTT1
